Gene set: PMC7203476-Table 2.XLSX-MI Treat Vs control-Unnamed 0 MITF
Species: Homo sapiens
Database: Enrichr library Rummagene transcription factors
Study: PMC7203476
Set type: gene sets mined from supplementary tables of open-access papers
Resource: https://rummagene.com/

Genes (974):
ZNF667, AGMAT, CCDC8, LDB1, SIN3B, ZNF394, DNAJB1, SKIDA1, CDKN1C, BIRC3, PUS10, BLOC1S4, MLLT1, BHLHE22, MED24, SMG6, TRIM72, POLR2J2, ORC2, SLC47A1, G6PD, MBL2, ATP13A5, AXIN2, ZNF212,
CHAC2, ZNF45, EIF5A2, KIF13B, ZDHHC12, RFT1, FAABTP, ROMO1, SBK1, TIMM17B, SNX8, PLEKHJ1, ETFB, HDAC3, RPS19, B3GALT1, LGALS7B, CAP2, GLRX3, IL17B, RPS5, CPA1, RPH3AL, AGTRAP, PRDX2,
HMGN2, CDKL2, AGRN, CLPS, DCN, CSNK1G2, LHCGR, IL1R1, ZSCAN5B, XYLT1, MOSPD3, FLNC, ANAPC11, TEX10, CDH11, DRAM1, DES, SLC75A1, EMX2, AXIN1, ZNF217, AMPH, TXN2, RAD23A, SRRM2,
DCAF4L1, ALKBH4, CEP170B, BHLHE41, CTRB2, CD200, ANKRD55, FIBCD1, FKBP5, PFKFB3, GBP1, DPPA4, SLC28A1, DNAJC18, OR2L3, SLC25A1, RACGAP1, SLC66A3, DMTN, BRPF1, PTHLH, CXCL3, COMMD5, XAB2, OGFOD3,
ARMCX2, LRP5, BTBD1, TNNI1, RFXANK, PTPRB, VPS45, CPHXL, ADAM8, NRN1, SORCS1, TRAPPC6A, FAM162A, RPL18, PNPLA2, GPAA1, PPP1R15A, RNF181, RNASEH2C, H1-8, RASGRF2, PMS2, CDC6, PPP1R35, TMEM101,
MCRS1, VGLL4, PPP2R1A, PHYH, GBP3, CBX8, FBL, CHAF1A, PREB, SLC25A28, MACIR, SCAMP2, OSER1, CARF, PHF11, CNOT3, JOSD2, CHD8, OTX2, RPS12, CASTOR1, RAB25, CAPN10, BET1L, THOC6,
SPINT1, KCNIP4, PTRH2, LNX2, LAMTOR2, ZNF317, NTHL1, MRO, METTL1, GBP2, PLEKHA8, NUDT12, MEGF6, MED11, CDKN3, BAMBI, TMEM129, SERF2, GBX2, EDA, NEMP2, BAZ2A, ULBP1, PGM5, CCT6B,
EXO1, FOSL1, OR2L2, ATOX1, ANKRD29, NDUFS8, RABAC1, HOXA7, CLMP, TFAP4, CDK6, PLIN2, GPX1, CHN2, NIPSNAP1, LRRC3B, UQCC6, NDUFA11, AJUBA, VPS28, WRAP73, ALG1, MATCAP1, ST3GAL2, PTPRS,
CDH6, TMX1, SNRPB, COMMD4, TRAF7, SPINK2, ETHE1, PLD2, MRPS18B, POM121, INPP5E, IFT43, RBAK, FAM228A, NDUFB7, SETD7, COMMD3-BMI1, EREG, ZFPM2, COL22A1, TLE6, GATAD2B, KLHDC3, RPL28, RADIL,
ABHD17A, ATXN7L2, ZNF418, ACKR2, CHODL, HEMK1, RRP36, ELP3, EIF3K, FAHD2B, RTN4R, SPAG1, ASGR2, NOP53, TUBG1, KCNH3, GSTP1, EMB, RTP1, DNAH2, UTP15, ZNF329, GJA1, CHAC1, SFI1,
DHRS1, GALNT12, TCERG1L, SDF2L1, KITLG, STAG2, PPARD, ZNF18, DCAF8, RTL8A, PRSS21, CHML, SOX1, DNAJC17, DKK1, DIS3, LIG1, SMIM29, MT-ND3, ISOC2, FAU, CD99L2, NELFB, TMEM80, GEMIN6,
PPP1R14B, E2F7, ARMCX5-GPRASP2, IL17C, RRP9, SLC13A3, STOML2, MED15, LRIF1, SETD1A, LMNB1, IL4R, JDP2, KNOP1, TNFSF11, SLC30A3, CCL19, CENPV, CCDC127, ZC2HC1C, ARHGEF16, MRPL51, HDHD3, CFAP61, RANGRF,
ZNF513, ARMH3, NABP2, ZC3H3, GNPNAT1, NPY1R, CDK17, CDC42EP4, RPLP1, CD320, BCAS1, CRELD2, MDK, ACAA1, MED25, SCYL1, ZP3, SCAND1, CD163, SEC13, RTL8C, ADRM1, C1QTNF1, MTFR1L, KCNG2,
VGF, SNAI1, JAKMIP2, MIIP, PLPP5, METTL25B, TMEM94, LYPD3, H2AX, OR2L5, TMTC3, ZNF786, KCNK12, ANKRD37, PAPPA, TUBB2A, ME2, AMMECR1, NDUFS7, QRICH1, ARFIP2, SLC35B2, NDUFAF3, NUCB1, ACOT2,
HSPB1, PEX5L, KCTD1, RNF144A, COX4I1, CCDC63, SLC1A6, VCAN, RARS1, IRF2, PLAAT3, TUBG2, BRI3, TOR1B, IQCE, RCCD1, G0S2, HHLA1, BLOC1S1, TMEM255A, FAM114A1, CYCS, ZNF2, UCKL1, TMEM67,
CCKBR, SNAI2, DCAF15, SLC7A1, KIFC3, ESYT1, FAM111A, LXN, DRC9, ERAL1, NPY5R, MVP, WDR5B, APC2, EHD4, STAR, RGS16, MATK, GJA5, OGG1, PRKCSH, AMBP, OXT, PFN1, UBR4,
MAPKBP1, PKNOX2, ATP10D, CAPN15, HSD3B1, DCAF4L2, PHF21B, MLST8, RBM47, POLR3H, EEF1AKMT3, RPS10, MYPN, GPHA2, SOX9, CCNK, TRIM68, FBXL16, PLD6, MBNL2, RPL11, PTPA, MGAT4B, MTLN, RBM34,
SMAGP, ATP5IF1, TRIM13, AADAC, DRP2, ZNF561, COL11A1, GTPBP2, ZNF205, ECH1, PFDN2, CLUH, GP1BA, MLXIPL, SSNA1, TMEM242, ATF5, LIMS2, LCP2, WDR49, SNX21, AZIN2, ZNF180, TUT1, CLGN,
TBCB, ATXN2L, EGFL6, NDUFB10, JUP, TPRA1, TMEM150B, CERKL, PCGF3, CARS1, BCL2L12, BCAR3, ZNF880, GPN1, KCTD7, ASPSCR1, CYB5R3, PACS1, PEX2, NME6, TROAP, NSUN3, KCNN4, INTU, TCTA,
TMEM54, RHOT2, PARM1, TCF15, TDRKH, KAT2A, GPRASP2, CPHXL2, DYRK2, TACC3, LSR, UBE3D, SYTL4, IGFBP2, DCUN1D2, MTCP1, PPP4C, ZNF146, MINAR1, IGSF9, EXOC3L2, NRK, SIRT3, MICALL2, CAT,
GPAT2, MRPL23, SMAD9, GDPGP1, COPRS, CPNE2, PPY, FLI1, RRBP1, TCEAL8, COX8A, CD44, TVP23C, PRR22, TMEM205, NUMA1, ZNF266, AK1, PDE5A, ZFAND4, ALAD, ASTN2, ZNF865, ZC3H10, CCDC90B,
ZDHHC14, PTGIR, LSM7, SNAP25, LIMD1, TMEM39B, GTF3C1, CYP11A1, TPK1, SIVA1, PDZD7, SLC25A22, EEF2K, MEIS2, SBSPON, DYNC2I2, NUDT14, LGALS7, FSBP, BCL9L, HSD3B2, NDUFA13, DHX30, NPRL3, UBE2J1,
TVP23C-CDRT4, CLDN11, ULBP3, ZNF516, M1AP, CUEDC1, TMEM161B, TRAPPC1, CPOX, AURKAIP1, JCAD, ALKBH7, DUOX2, LINGO1, ZRANB1, COQ10A, CIAO2B, DRAP1, CXCL2, FDXR, SCAF1, LAGE3, SOX6, SELENOH, RPL39L,
PUS1, ABTB1, BICRAL, AEBP1, COQ5, LGALS1, EFCAB3, JUNB, SCO1, PPP1R16A, LTBP2, NR1H2, SRM, DGCR6L, IFITM2, SPTLC2, KMT2B, RSAD1, HSD11B1, CHMP4B, MECOM, SACK1D, MRPS22, MPG, STK11,
TXNDC12, SSBP1, RABEPK, CCDC137, ID3, AGPAT1, EPN2, PEX11B, SLC47A2, FTL, XRCC1, ZSCAN5A, CD82, BYSL, POLR2E, TARS2, ABCA2, ELP5, BRME1, TMEM186, VPS51, SLC38A1, TM4SF1, FRMD4A, SF3A2,
ZNF836, ZNF562, EPHA10, GPR85, UBE2J2, PTOV1, AMIGO2, DSC2, ATP5F1D, TXNDC17, PSMB6, PSMD14, SNTB1, SCRIB, HIPK4, HNRNPUL2, DYNLT3, ADAD2, TADA2A, CORO1C, OR2L8, FAHD2A, CXCL1, GPC3, ULBP2,
EIF4G1, TRIM23, ANKRD13D, KRCC1, CENPT, NAT14, KPNA2, DNAJB11, POLR2J3, NEK6, DPEP1, PLEKHA8P1, NDUFS6, KIF24, SLC16A7, CHMP4BP1, DPM2, KYAT3, METTL13, ZNF746, SPTAN1, NIBAN2, IL23A, DACH2, ATPSCKMT,
COMMD1, ZNF32, SEMA6D, SPTSSA, ELOB, MBD6, DYRK1A, TMEM203, PRMT1, FBXO4, RPRD1B, COL6A2, MVB12B, CWC25, MXD4, MYO1C, EDF1, DNAH6, CRABP1, GRN, PRXL2C, DEAF1, MESP1, ACOT1, DPY19L3,
SLC38A10, PPP2R5B, TLE7, MAP1LC3A, IFI27L1, AP3D1, ABCA4, RECQL4, HDC, CASS4, TNC, DCXR, RPL36, ZNF841, PRRG2, CPT1C, KCTD2, IFI27, FZD5, ZEB2, CTHRC1, RANBP6, TSLIG3B, POLR2I, REEP3,
VMAC, KHDC3L, CIB1, NUP160, PPP1R10, ZBTB16, PEF1, MKS1, HMGCLL1, ZSCAN22, ANXA3, GPX4, GPSM2, ID4, DCAF12L1, SH2B1, TTLL1, DRC10, GRB7, TMEM168, ZBTB37, QSOX1, CFAP263, SUSD3, EPDR1,
HYAL2, RPL29, ACTR8, PLD3, CNGA1, PAPOLG, KCNH5, CEP170, SYNPO2, INAFM2, POLD2, RTL8B, ACSS1, ARF5, PTPRQ, PCBD1, TRPV2, IGFBP6, ARL2, HBEGF, LIPT2, CACNA1B, ZNF287, WFDC2, POM121C,
MRNIP, AKAP8L, TMEM11, SACK1E, IFI27L2, PODXL2, C5, SEMA4B, MLKL, NDUFB8, HMGN3, PCBP1, AP2S1, KDF1, PCSK9, PBLD, PCDHGA10, CLK3, UIMC1, SLC20A1, STARD4, PSMD13, RPL7A, EZHIP, TTLL12,
RNH1, PTMS, RASL11A, SLX9, LRRN4, YIF1B, CYP19A1, SHKBP1, MCRIP2, TNK2, RPL18A, ARL10, PIN4, TSTD1, RPS15, GC, TMEM134, GPR183, POLR2F, POLR2J, DGCR8, PRPF31, IER5, LRWD1, PGBD1,
CRIP2, RBM20, TATDN3, PAFAH1B3, ATP13A2, MYO18A, CDK2AP2, SEZ6L2, SPAG7, BMI1, RNF150, TRMT10B, FCHO1, MT-ATP8, PTDSS2, LLGL2, STAMBPL1, ZMYM4, TWNK, TMEM106C, MT-ND4L, DGCR6, SAR1B, RPS14, ATP6V0B,
TRIM28, HPCAL1, TRPC4, DNAJB9, SYMPK, NOP10, OTOP3, KCTD21, AKAP10, OGDH, MMP15, DPH5, DDX54, RPL8, FTSJ3, SRGN, STYXL1, RCE1, CCM2L, YIPF3, HTT, POM121B, UTP18, UQCC3, HNRNPR,
H1-1, TNFRSF11A, TMEM192, AMHR2, PPP6R1, USP11, FIGNL2, CYRIA, ZSCAN5C, LRP12, NFIA, FIS1, CRACR2A, CABIN1, B9D1, MDFIC, ACRV1, CORO1B, RNF227, PPIL2, ALG1L2, TCOF1, CYP2E1, TVP23B, DMAC1,
DCAF12L2, TMEM61, CSRP1, WDR54, FMNL1, PGBD2, PNKD, TUBGCP2, TFIP11, GOLGA7, APOC1, RPS28, LHPP, WDR62, POLR1H, IFNE, DIPK2A, USF2, RGS4, PDGFC, FAM184B, FBLIM1, ABCA9, SLC44A2, TRIM52,
CALD1, SERTM1, RHOB, STC1, KLHL4, ZNF580, PSTPIP1, SLC60A2, BRPF3, DMWD, JAM3, CNTN3, GCNT3, CTRB1, ZNF267, GPX8, DET1, IFITM3, SPINDOC, AVPR1A, TNFSF4, ERLIN2, GRAMD2A, PDE6C, ZSCAN5DP,
SORBS2, COPE, HES6, HAUS1, DNAJC14, IFFO2, TBC1D17, FAXC, KLF3, CCDC60, SDF2, IZUMO2, TCF25, DCAF4, SUPT7L, TLN1, PLIN3, ZNF598, ST8SIA4, HAPSTR1, METTL26, MGRN1, FBXW4, GABRA5
